2-(3-amino-3-carboxypropyl)histidine synthase complex
Aspergillus nidulans FGSC A4, Gene Ontology annotations

A protein complex capable of catalysing the transfer of the 3-amino-3-carboxypropyl group from S-adenosyl-L-methionine (SAM) to the histidine residue of translation elongation factor 2 (EF2), which is the first step in the biosynthesis of diphthamide. The complex is a Dph2 homodimer in archaea and a Dph1-Dph2 heterodimer in eukaryotes.

Identifier: GO:0120513
Synonyms: Dph1-Dph2 complex
Parent terms: is a transferase complex
Aspect: cellular component
Evidence codes: ISS sequence or structural similarity

Genes annotated directly (2):
- dph2: part of, ISS
- dph1 (2-(3-amino-3-carboxypropyl)histidine synthase DPH1): part of, ISS
